Organism: Drosophila melanogaster
Source: Alliance of Genome Resources disease annotations
Evidence codes: IEA electronic annotation

Associated genes (1):
- Tsen34 (tRNA splicing endonuclease subunit 34): implicated via orthology, IEA based on TSEN34 (Hsa)

Disease: pontocerebellar hypoplasia type 2C
A severe pontocerebellar hypoplasia that is characterized by progressive microcephaly, extrapyramidal dyskinesia, seizure and failure to thrive, has material basis in autosomal recessive inheritance of mutation in the TSEN34 gene.
Identifier: DOID:0060269
Synonyms: PCH2C; TSEN34-RELATED CONDITION
Parent terms: is a autosomal recessive disease; is a pontocerebellar hypoplasia type 2
